T cell, Ectocervix
Homo sapiens, CellMarker 2.0

Cell Ontology: CL:0000084
Papers: Distinct populations of antigen-specific tissue-resident CD8+ T cells in human cervix mucosa. JCI insight 2021 (PMID 34156975)
Tissue: Ectocervix
Condition: normal

Marker genes (5):
- CD3D (CD3 delta subunit of T-cell receptor complex): experiment (PMID 34156975)
- CD4 (CD4 molecule): experiment (PMID 34156975)
- CD8A (CD8 subunit alpha): experiment (PMID 34156975)
- GZMB (granzyme B): experiment (PMID 34156975)
- IFNG (interferon gamma): experiment (PMID 34156975)
